brown fat cell proliferation (GO:0070342)
Mus musculus, miEAA, GO Annotations indirect mature

microRNAs (4):
mmu-miR-106a-5p, mmu-miR-20a-5p, mmu-miR-17-5p, mmu-miR-93-5p
